Organism: Mus musculus
Source: Mouse Genome Informatics, Mammalian Phenotype annotations of single-gene genotypes

Genes whose perturbation gives this phenotype (10):
- Adam10 (a disintegrin and metallopeptidase domain 10): Adam10<tm1Psa>/Adam10<tm1Psa> PMID:12354787
- Akap13 (A kinase anchor protein 13): Akap13<tm1Segj>/Akap13<tm1Segj> PMID:20139090
- Aldh1a2 (aldehyde dehydrogenase family 1, subfamily A2): Aldh1a2<grim>/Aldh1a2<grim> PMID:22319578
- Aph1a (aph1 homolog A, gamma secretase subunit): Aph1a<tm1Pcw>/Aph1a<tm1Pcw> PMID:15634781
- Efnb2 (ephrin B2): Efnb2<tm2Sor>/Efnb2<tm2Sor> PMID:17223098
- Foxo1 (forkhead box O1): Foxo1<tm1Tf>/Foxo1<tm1Tf> PMID:15184386; Foxo1<tm1.1Dac>/Foxo1<tm1.1Dac> PMID:22055502
- Itgb1 (integrin beta 1 (fibronectin receptor beta)): Itgb1<tm2Son>/Itgb1<tm2Son> PMID:9553049
- Kcnh2 (potassium voltage-gated channel, subfamily H (eag-related), member 2): Kcnh2<tm1.1Hjd>/Kcnh2<tm1.1Hjd> PMID:18948620
- Mapk7 (mitogen-activated protein kinase 7): Mapk7<tm1Jsca>/Mapk7<tm1Jsca> PMID:14675480
- Rere (arginine glutamic acid dipeptide (RE) repeats): Rere<om>/Rere<om> PMID:14645126; Rere<om>/Rere<Gt(PTO26)1Byg> PMID:14645126

Further genes annotated to more specific terms (4):
Gng5 Mycn Tcof1 Stk11

Phenotype: small first pharyngeal arch
reduced size of the first branchial arch
Identifier: MP:0006341
Synonyms: decreased first pharyngeal arch size; small first branchial arch
Parent terms: is a abnormal first pharyngeal arch morphology; is a small pharyngeal arch
Child terms with annotated genes: first pharyngeal arch hypoplasia (4)
